IL27 (Homo sapiens): relations recorded in MSigDB transcription factor motif sets

IL27 has its expression controlled by AR; CEBPA; CEBPB; HLF; IRF1; IRF2; IRF7; IRF8; JUN; PAX2; PGR; REL; RELA; RREB1; STAT1; STAT2; ZEB1.